adenosine deaminase activity
Candida dubliniensis CD36, Gene Ontology annotations

Catalysis of the reaction: adenosine + H2O = inosine + NH4+.

Identifier: GO:0004000
Synonyms: adenosine deaminase reaction
Parent terms: is a hydrolase activity, acting on carbon-nitrogen (but not peptide) bonds, in cyclic amidines; is a deaminase activity
Child terms with annotated genes: tRNA-specific adenosine deaminase activity (2)
Aspect: molecular function
Evidence codes: IEA electronic annotation

Genes annotated directly (1):
- CD36_70340 (tRNA-specific adenosine deaminase): enables, IEA

Further genes annotated to more specific terms (1):
- CD36_07670 (uncharacterized protein)
